Gtf3c1 (general transcription factor III C 1)
Mus musculus, RegNetwork

Targets (24):
- Alx4 (aristaless-like homeobox 4)
- Bdp1 (B double prime 1, subunit of RNA polymerase III transcription initiation factor IIIB)
- Brf1 (BRF1, RNA polymerase III transcription initiation factor 90 kDa subunit)
- Foxp3 (forkhead box P3)
- Gtf3c3 (general transcription factor IIIC, polypeptide 3)
- Gtf3c4 (general transcription factor IIIC, polypeptide 4)
- Ighmbp2 (immunoglobulin mu DNA binding protein 2)
- Lzts1 (leucine zipper, putative tumor suppressor 1)
- Polr1c (polymerase (RNA) I polypeptide C)
- Polr2e (polymerase (RNA) II (DNA directed) polypeptide E)
- Polr2f (polymerase (RNA) II (DNA directed) polypeptide F)
- Polr2h (polymerase (RNA) II (DNA directed) polypeptide H)
- Polr2k (polymerase (RNA) II (DNA directed) polypeptide K)
- Polr2l (polymerase (RNA) II (DNA directed) polypeptide L)
- Polr3a (polymerase (RNA) III (DNA directed) polypeptide A)
- Polr3b (polymerase (RNA) III (DNA directed) polypeptide B)
- Polr3d (polymerase (RNA) III (DNA directed) polypeptide D)
- Polr3e (polymerase (RNA) III (DNA directed) polypeptide E)
- Polr3f (polymerase (RNA) III (DNA directed) polypeptide F)
- Polr3g (polymerase (RNA) III (DNA directed) polypeptide G)
- Polr3h (polymerase (RNA) III (DNA directed) polypeptide H)
- Polr3k (polymerase (RNA) III (DNA directed) polypeptide K)
- Tbp (TATA box binding protein)
- Tox3 (TOX high mobility group box family member 3)
